# BIOCARTA_NKCELLS_PATHWAY

Organism: Homo sapiens
Source: MSigDB C2, Enrichment Map gene sets

Genes (20):
HLA-A, PAK1, IL18, ITGB1, PTK2B, MAPK3, MAP2K1, KLRC1, PIK3R1, LAT, KLRC4, KLRD1, KLRC3, B2M, PTPN6, KLRC2, PIK3CA, VAV1, SYK, RAC1
